# Tnf (tumor necrosis factor)

Organism: Mus musculus
Source: RegNetwork

Targets (3):
Icam1, Sele, Vcam1
